GO term: CHOP-ATF4 complex
Species: Bos taurus
Database: Gene Ontology annotations
Description: A heterodimeric transcription factor complex that is composed of CHOP (C/EBP homology protein, GADD153) and ATF4 (activating transcription factor 4, also known as cAMP response element binding protein-2/CREB-2) subunits.
Identifier: GO:1990617
Synonyms: ATF4-CHOP heterodimer; CHOP-ATF4 heterodimer; CHOP-CREB-2 complex; CHOP/ATF4 complex; GADD153-ATF4 complex
Parent terms: is a RNA polymerase II transcription regulator complex
Aspect: cellular component
Evidence codes: IBA biological aspect of ancestor

Genes annotated directly (1):
- DDIT3 (DNA damage inducible transcript 3): part of, IBA
